# ZBTB18

Organism: Homo sapiens
Source: miEAA, NPInter mature

microRNAs (65):
hsa-miR-106a-3p, hsa-miR-106b-3p, hsa-miR-129-2-3p, hsa-miR-1297, hsa-miR-130a-3p, hsa-miR-130b-3p, hsa-miR-137-3p, hsa-miR-141-3p, hsa-miR-148a-3p, hsa-miR-148b-3p, hsa-miR-152-3p, hsa-miR-155-3p, hsa-miR-17-3p, hsa-miR-193a-3p, hsa-miR-199a-3p, hsa-miR-199b-3p, hsa-miR-19a-3p, hsa-miR-19b-1-5p, hsa-miR-200a-3p, hsa-miR-20a-3p, hsa-miR-20b-3p, hsa-miR-25-3p, hsa-miR-26a-2-3p, hsa-miR-26b-3p, hsa-miR-27a-3p,
hsa-miR-27b-3p, hsa-miR-301a-3p, hsa-miR-301b-3p, hsa-miR-302a-3p, hsa-miR-302b-3p, hsa-miR-302c-3p, hsa-miR-302d-3p, hsa-miR-302e, hsa-miR-30a-3p, hsa-miR-30b-3p, hsa-miR-30c-1-3p, hsa-miR-30d-3p, hsa-miR-30e-3p, hsa-miR-3129-5p, hsa-miR-32-3p, hsa-miR-329-3p, hsa-miR-338-3p, hsa-miR-361-3p, hsa-miR-362-3p, hsa-miR-363-3p, hsa-miR-3666, hsa-miR-367-3p, hsa-miR-372-3p, hsa-miR-373-3p, hsa-miR-4295,
hsa-miR-4465, hsa-miR-454-3p, hsa-miR-495-3p, hsa-miR-519d-3p, hsa-miR-520a-3p, hsa-miR-520b-3p, hsa-miR-520c-3p, hsa-miR-520d-3p, hsa-miR-520e-3p, hsa-miR-526b-3p, hsa-miR-5688, hsa-miR-877-3p, hsa-miR-92a-1-5p, hsa-miR-92b-3p, hsa-miR-93-3p
